Disease: torsion dystonia 2
Species: Homo sapiens
Database: Rat Genome Database disease ontology annotations
Description: A dystonia that initially involves the distal limbs and later involves the neck, orofacial, and craniocervical regions, and has material basis in autosomal recessive inheritance of homozygous or compound heterozygous mutation in the hippocalcin (HPCA) gene on chromosome 1p35.
Identifier: DOID:0090038
Synonyms: dystonia musculorum deformans 2; dystonia musculorum deformans type 2; DYT2; HPCA-RELATED CONDITION; torsion dystonia 2, autosomal recessive; torsion dystonia 2, autosomal recessive type
Parent terms: is a autosomal recessive disease; is a Dystonia Musculorum Deformans
Evidence codes: EXP inferred from experiment; IAGP association of genotype and phenotype

Genes annotated directly (1):
- HPCA (hippocalcin): EXP from CTD; IAGP from ClinVar; IAGP from OMIM; 2 more
